Organism: Homo sapiens
Source: Harmonizome dataset HMDB Metabolites of Enzymes
Set type: metabolite
Association: protein-metabolite associations by manual literature curation
Measurement: association by literature curation

Genes (34):
MGLL, PNPLA4, APOB, APOA1, MOGAT1, CPT2, CEL, LPL, LIPA, MOGAT3, APOE, CETP, PNLIPRP1, PNLIP, LIPE, MOGAT2, APOC3, LIPG, CPT1B, CES1, DGAT2, LIPC, APOA4, MTTP, LIPF,
CPT1A, SLC27A1, DGAT1, PNLIPRP2, P4HB, CD36, APOA5, PNPLA3, PLB1

Gene set: TG(18:3(6Z,9Z,12Z)/24:1(15Z)/20:3n6)
Link: http://www.hmdb.ca/metabolites/HMDB53043
